# Niemann-Pick Disease, Type A

Organism: Homo sapiens
Source: DisGeNET, all sources
Class: Disease or Syndrome

Score 0.3 or more (1):
- SMPD1 (sphingomyelin phosphodiesterase 1)

Score below 0.1, mostly text-mined (6):
H19 NPB ATP2B2 ATP2B3 CHIT1 NPC1

UMLS: C0268242
